Organism: Homo sapiens
Source: ChEA3 tissue library, breast
Content: genes co-expressed with the factor in samples of this tissue

Co-expressed genes (300):
ELAC1, ZNF234, ABHD13, LAX1, RP1, CTB-179I1.1, RP11-390P2.2, DROSHA, TMEM191C, OR2Z1, AP000889.1, EIF5A2P1, IGKV1D-43, RP5-884M20.4, AD000671.6, RP11-54I5.1, RPL7AP2, TMEM88, RP11-423E7.1, PPIAP30, RP11-76H14.2, CTD-2182N23.1, INTS4P2, RAB5CP2, ENPP7P5,
RP4-612C19.2, ZRANB1, PRELID3BP7, HNRNPA1P24, ACY3, RAB40B, APOL6, RP11-393I2.2, CTC-487M23.8, OR5P1P, OR5BT1P, RP11-430A19.2, THAP9, TATDN2P2, TPTE2P2, ARL2-SNX15, GVQW1, CNTD1, TNFSF14, AC145141.1, GYS1, FAM193A, ZNF626, RP11-548K12.2, CREBRF,
DPF2, ADAM22, FLJ42102, RP1-130L23.1, AL645728.1, RP11-270L13.1, PCGF1, HNRNPA1P64, SMIM10L2B, ARL6IP1P2, RP11-813P10.2, INTS4P1, RP3-340B19.2, RPL23P4, RP11-183G22.1, RP3-412A9.12, RPS15AP17, TUBAP1, ARL6IP1P3, EPC2, PAPOLG, ZC3H11B, KCNA6, NCAPD2, CDIN1,
RP11-572M11.2, CCDC157, EIF4BP3, GS1-383H3.6, AC087163.2, CTD-2528L19.3, RP11-113D6.10, CTDSPL2, POLK, TRMT44, SRSF10, RP11-458D21.5, RAB40AL, RP11-291L19.1, RP3-449O17.1, ZDBF2, NFE2L2, CHORDC1, ZNF18, HNRNPDLP2, ITGB1BP1, MCF2L2, PLEKHA5, PRDM11, NPAT,
TMEM52B, RP11-453N18.1, GDF5-AS1, RP11-395L14.17, RP11-693N9.2, AP1S3, SDE2, PYROXD1, ACTR3B, OR7A17, RP4-675G8.3, HAUS2, TULP2, HACE1, SLC71A3P, RP11-2H8.3, CSNK2A2, ATG101, NUTF2P7, CCDC91, TYW1B, ASPA, PTPN2, TMEM106B, AC140076.1,
CDH7, ZNF615, EIF4A1P8, SPAAR, CWC22, TAB2, ST18, GMCL1, EIF4ENIF1, ZNF257, TBC1D13, CH17-260O16.1, AC104634.3, CEBPZOS, HNRNPA1P66, HNRNPA1P12, SKP2, PYHIN1, CEP135, CIMIP5, RP11-599B13.6, CCDC77, KRR1, CCL3L1, TUBGCP4,
APOOL, RP11-401E9.3, CRLF3, SP4, LRP12, RP11-478C6.6, XRN1, LDHBP1, KLHL20, DNM1L, ICE2, RP11-295P9.2, GALR1, ZNF639, ZNF225, SSX2B, AMN1, SLMAP, RIOK1, TMEM67, TAF4B, DHX36, TMEM232, NSUN5P1, MTPAP,
TERF1, ABRAXAS1, BET1, ZNF519, THAP6, PUS7L, EFCAB5, TRDMT1, NDUFS5P3, RP11-212P7.1, USP46, TUT7, PMCHL2, DPH6, TNFRSF4, DAP3P1, MEIOC, ATE1, QTMAN, CEP57L1, LCLAT1, INTS6, ALG10B, YAF2, RP11-438P9.1,
MANEA, CTC-493P15.2, DOCK10, LRRC37B, ZNF286A, KATNBL1, ARHGAP11B, IRAK1BP1, NFAT5, PPARGC1B, PAX6, UPK1B, RPS10P18, SFT2D2, EPB41, CEP112, MTND2P21, STRN, KIF1B, APAF1, CYB5R5, ZNF614, PHACTR4, ZNF726, FAM149A,
ERVW-1, LL22NC03-123E1.5, SIGLEC11, C5orf22, CFAP418, FNDC9, SHPRH, BRWD3, MCPH1, OR7E162P, SMURF2P1, ARHGEF9, RP11-989E6.11, LRP6, SLC16A12, KCNMB3, DDX50P2, RPL17P43, C10orf53, SUZ12, TAC4, UBE2D3P2, ZNF326, DNAH8, TPM3P9,
RSPRY1, ZNF587B, POFUT3, CTD-2311M21.2, NBEAP1, ZNF493, ZNF780A, HELB, TEX9, RP11-503N18.5, MED21, CHST9, U2AF1L4, CCP110, NGLY1, CEP57, ARSK, SPTA1, RP11-16E23.4, CYB5R4, ATF7IP, DDX18, TUBB4BP3, TMEM41A, PHACTR3,
TUT4, RP11-464D20.2, CEP44, RP11-307E17.11, TIGD1, IFT81, TBC1D22B, UNC13C, GANC, BORCS5, GPATCH11, XRCC2, TYW1, TUBGCP3, AFG2A, RP11-128B16.5, CFAP97, SLC4A1AP, DOCK7, TRIM69, ZC3HAV1, INO80D, TMC2, HCG4B, FAM153B

Transcription factor: AEBP2 (AE binding protein 2)
